Organism: Homo sapiens
Source: Enrichr library Virus-Host PPI P-HIPSTer 2020
Set type: human proteins that interact, or are predicted to interact, with a virus or viral protein
Resource: http://phipster.org/

Genes (59):
DOT1L, HSP90AA1, PSMD1, NPM1, TRIB3, CTNNB1, CD8A, PSMD4, UBD, CUL3, TP53, TAP2, HSPA4, YWHAH, EZR, STAT3, YWHAG, ATM, ABI1, EVL, SRPK2, APP, GRB2, GSK3B, ESR1,
SQSTM1, BRCA1, RAD23B, YWHAB, VCAM1, NCBP1, UBC, SUMO1, ITGA4, TARS1, EGFR, YWHAZ, B2M, BAG3, CSNK2A1, SFN, ELAVL1, CDK2, MEX3C, SIRT1, VARS1, VCP, STAT1, SRC, YWHAE,
YWHAQ, MSN, EP300, FASLG, WASF1, PDE4D, TRIM28, FN1, SUMO2

Set: Monkeypox virus Zaire-96-I-16 DNA polymerase (gene: F8L)
